# inviable (part 3 of 3)

Organism: Nakaseomyces glabratus CBS 138
Source: Candida Genome Database phenotype annotations
Aspect: observable

The inability to grow under standard growth conditions. For S. cerevisiae, this means that visible colonies are not formed from single cells on complete glucose medium (YPD) plates at 30 deg C under normal atmospheric conditions.

Genes whose perturbation gives this phenotype, continued:
- RPL39: null, haploid, systematic mutation set PMID:32819971
- RPL40B: null, haploid, systematic mutation set PMID:32819971
- RPL42B: null, haploid, systematic mutation set PMID:32819971
- RPL43A (60S ribosomal protein eL43): null, haploid, systematic mutation set PMID:32819971
- RPL4B: null, haploid, systematic mutation set PMID:32819971
- RPL5: null, haploid, systematic mutation set PMID:32819971
- RPL6A: null, haploid, systematic mutation set PMID:32819971
- RPL7: null, haploid, systematic mutation set PMID:32819971
- RPL7B: null, haploid, systematic mutation set PMID:32819971
- RPL8A: null, haploid, systematic mutation set PMID:32819971
- RPN1: null, haploid, systematic mutation set PMID:32819971
- RPN11: null, haploid, systematic mutation set PMID:32819971
- RPN12: null, haploid, systematic mutation set PMID:32819971
- RPN2: null, haploid, systematic mutation set PMID:32819971
- RPN3: null, haploid, systematic mutation set PMID:32819971
- RPN5: null, haploid, systematic mutation set PMID:32819971
- RPN6: null, haploid, systematic mutation set PMID:32819971
- RPN7: null, haploid, systematic mutation set PMID:32819971
- RPN8 (proteasome regulatory particle lid subunit RPN8): null, haploid, systematic mutation set PMID:32819971
- RPN9: null, haploid, systematic mutation set PMID:32819971
- RPO26: null, haploid, systematic mutation set PMID:32819971
- RPO31: null, haploid, systematic mutation set PMID:32819971
- RPP0: null, haploid, systematic mutation set PMID:32819971
- RPP1: null, haploid, systematic mutation set PMID:32819971
- RPP2B: null, haploid, systematic mutation set PMID:32819971
- RPS11B: null, haploid, systematic mutation set PMID:32819971
- RPS12: null, haploid, systematic mutation set PMID:32819971
- RPS13 (40S ribosomal protein uS15): null, haploid, systematic mutation set PMID:32819971
- RPS15: null, haploid, systematic mutation set PMID:32819971
- RPS16A: null, haploid, systematic mutation set PMID:32819971
- RPS17B: null, haploid, systematic mutation set PMID:32819971
- RPS18B (40S ribosomal protein uS13): null, haploid, systematic mutation set PMID:32819971
- RPS19A: null, haploid, systematic mutation set PMID:32819971
- RPS2: null, haploid, systematic mutation set PMID:32819971
- RPS20: null, haploid, systematic mutation set PMID:32819971
- RPS21B: null, haploid, systematic mutation set PMID:32819971
- RPS23: null, haploid, systematic mutation set PMID:32819971
- RPS24A: null, haploid, systematic mutation set PMID:32819971
- RPS26A: null, haploid, systematic mutation set PMID:32819971
- RPS27B: null, haploid, systematic mutation set PMID:32819971
- RPS29B: null, haploid, systematic mutation set PMID:32819971
- RPS3: null, haploid, systematic mutation set PMID:32819971
- RPS30B: null, haploid, systematic mutation set PMID:32819971
- RPS4B: null, haploid, systematic mutation set PMID:32819971
- RPS5: null, haploid, systematic mutation set PMID:32819971
- RPS7A: null, haploid, systematic mutation set PMID:32819971
- RPS8A: null, haploid, systematic mutation set PMID:32819971
- RPS9B (40S ribosomal protein uS4): null, haploid, systematic mutation set PMID:32819971
- RPT1 (proteasome regulatory particle base subunit RPT1): null, haploid, systematic mutation set PMID:32819971
- RPT2: null, haploid, systematic mutation set PMID:32819971
- RPT3: null, haploid, systematic mutation set PMID:32819971
- RPT4: null, haploid, systematic mutation set PMID:32819971
- RPT5: null, haploid, systematic mutation set PMID:32819971
- RPT6: null, haploid, systematic mutation set PMID:32819971
- RRB1: null, haploid, systematic mutation set PMID:32819971
- RRN11: null, haploid, systematic mutation set PMID:32819971
- RRN3: null, haploid, systematic mutation set PMID:32819971
- RRN6: null, haploid, systematic mutation set PMID:32819971
- RRN7: null, haploid, systematic mutation set PMID:32819971
- RRN9: null, haploid, systematic mutation set PMID:32819971
- RRP1: null, haploid, systematic mutation set PMID:32819971
- RRP12: null, haploid, systematic mutation set PMID:32819971
- RRP14 (ribosome biosynthesis protein RRP14): null, haploid, systematic mutation set PMID:32819971
- RRP15: null, haploid, systematic mutation set PMID:32819971
- RRP3: null, haploid, systematic mutation set PMID:32819971
- RRP36: null, haploid, systematic mutation set PMID:32819971
- RRP40: null, haploid, systematic mutation set PMID:32819971
- RRP42: null, haploid, systematic mutation set PMID:32819971
- RRP43: null, haploid, systematic mutation set PMID:32819971
- RRP45: null, haploid, systematic mutation set PMID:32819971
- RRP46: null, haploid, systematic mutation set PMID:32819971
- RRP5: null, haploid, systematic mutation set PMID:32819971
- RRP7: null, haploid, systematic mutation set PMID:32819971
- RRP8: null, haploid, systematic mutation set PMID:32819971
- RRP9: null, haploid, systematic mutation set PMID:32819971
- RRS1: null, haploid, systematic mutation set PMID:32819971
- RRT14: null, haploid, systematic mutation set PMID:32819971
- RSA1: null, haploid, systematic mutation set PMID:32819971
- RSA4 (Rsa4p): null, haploid, systematic mutation set PMID:32819971
- RSC3: null, haploid, systematic mutation set PMID:32819971
- RSC58: null, haploid, systematic mutation set PMID:32819971
- RSC6: null, haploid, systematic mutation set PMID:32819971
- RSC9: null, haploid, systematic mutation set PMID:32819971
- RSE1: null, haploid, systematic mutation set PMID:32819971
- RSP5: null, haploid, systematic mutation set PMID:32819971; null, haploid, classical genetics, deletion strains could not be generated PMID:37490387
- RTP1: null, haploid, systematic mutation set PMID:32819971
- RTS2: null, haploid, systematic mutation set PMID:32819971
- RVB1: null, haploid, systematic mutation set PMID:32819971
- RVB2: null, haploid, systematic mutation set PMID:32819971
- RVS161: null, haploid, systematic mutation set PMID:32819971
- SAC1: null, haploid, systematic mutation set PMID:32819971
- SAM35: null, haploid, systematic mutation set PMID:32819971
- SAM50: null, haploid, systematic mutation set PMID:32819971
- SAP30: null, haploid, systematic mutation set PMID:32819971
- SAR1: null, haploid, systematic mutation set PMID:32819971
- SAS10: null, haploid, systematic mutation set PMID:32819971
- SCC2: null, haploid, systematic mutation set PMID:32819971
- SCC4: null, haploid, systematic mutation set PMID:32819971
- SCD5: null, haploid, systematic mutation set PMID:32819971
- SCH9 (serine/threonine protein kinase SCH9): null, haploid, systematic mutation set PMID:32819971
- SCL1 (proteasome core particle subunit alpha 1): null, haploid, systematic mutation set PMID:32819971
- SCM3: null, haploid, systematic mutation set PMID:32819971
- SDA1: null, haploid, systematic mutation set PMID:32819971
- SDO1: null, haploid, systematic mutation set PMID:32819971
- SDS22: null, haploid, systematic mutation set PMID:32819971
- SEC1 (Sec1p): null, haploid, systematic mutation set PMID:32819971
- SEC10: null, haploid, systematic mutation set PMID:32819971
- SEC11: null, haploid, systematic mutation set PMID:32819971
- SEC12: null, haploid, systematic mutation set PMID:32819971
- SEC14: null, haploid, systematic mutation set PMID:32819971
- SEC15: null, haploid, systematic mutation set PMID:32819971
- SEC16: null, haploid, systematic mutation set PMID:32819971
- SEC17: null, haploid, systematic mutation set PMID:32819971
- SEC18: null, haploid, systematic mutation set PMID:32819971
- SEC2: null, haploid, systematic mutation set PMID:32819971
- SEC20: null, haploid, systematic mutation set PMID:32819971
- SEC21: null, haploid, systematic mutation set PMID:32819971
- SEC26 (coatomer subunit beta): null, haploid, systematic mutation set PMID:32819971
- SEC27: null, haploid, systematic mutation set PMID:32819971
- SEC31: null, haploid, systematic mutation set PMID:32819971
- SEC39: null, haploid, systematic mutation set PMID:32819971
- SEC4: null, haploid, systematic mutation set PMID:32819971
- SEC5: null, haploid, systematic mutation set PMID:32819971
- SEC53: null, haploid, systematic mutation set PMID:32819971
- SEC59: null, haploid, systematic mutation set PMID:32819971
- SEC6: null, haploid, systematic mutation set PMID:32819971
- SEC61: null, haploid, systematic mutation set PMID:32819971
- SEC62: null, haploid, systematic mutation set PMID:32819971
- SEC63: null, haploid, systematic mutation set PMID:32819971
- SEC65: null, haploid, systematic mutation set PMID:32819971
- SEC7: null, haploid, systematic mutation set PMID:32819971
- SEC8: null, haploid, systematic mutation set PMID:32819971
- SEC9: null, haploid, systematic mutation set PMID:32819971
- SED5: null, haploid, systematic mutation set PMID:32819971
- SEM1: null, haploid, systematic mutation set PMID:32819971
- SEN1: null, haploid, systematic mutation set PMID:32819971
- SEN15: null, haploid, systematic mutation set PMID:32819971
- SEN2: null, haploid, systematic mutation set PMID:32819971
- SEN34: null, haploid, systematic mutation set PMID:32819971
- SEN54: null, haploid, systematic mutation set PMID:32819971
- SES1: null, haploid, systematic mutation set PMID:32819971
- SFH1: null, haploid, systematic mutation set PMID:32819971
- SFI1: null, haploid, systematic mutation set PMID:32819971
- SFT1: null, haploid, systematic mutation set PMID:32819971
- SGT1: null, haploid, systematic mutation set PMID:32819971
- SGV1: null, haploid, systematic mutation set PMID:32819971
- SHQ1 (Hsp90 cochaperone SHQ1): null, haploid, systematic mutation set PMID:32819971
- SIK1: null, haploid, systematic mutation set PMID:32819971
- SKI6: null, haploid, systematic mutation set PMID:32819971
- SLD2: null, haploid, systematic mutation set PMID:32819971
- SLD3: null, haploid, systematic mutation set PMID:32819971
- SLD5: null, haploid, systematic mutation set PMID:32819971
- SLI15: null, haploid, systematic mutation set PMID:32819971
- SLN1: null, haploid, systematic mutation set PMID:32819971
- SLU7: null, haploid, systematic mutation set PMID:32819971
- SLY1: null, haploid, systematic mutation set PMID:32819971
- SMB1: null, haploid, systematic mutation set PMID:32819971
- SMC2: null, haploid, systematic mutation set PMID:32819971
- SMC3: null, haploid, systematic mutation set PMID:32819971
- SMC4: null, haploid, systematic mutation set PMID:32819971
- SMC5: null, haploid, systematic mutation set PMID:32819971
- SMC6 (DNA repair protein SMC6): null, haploid, systematic mutation set PMID:32819971
- SMD2: null, haploid, systematic mutation set PMID:32819971
- SMD3: null, haploid, systematic mutation set PMID:32819971
- SME1: null, haploid, systematic mutation set PMID:32819971
- SMI1: null, haploid, systematic mutation set PMID:32819971
- SMP2: null, haploid, systematic mutation set PMID:32819971
- SMP3: null, haploid, systematic mutation set PMID:32819971
- SMX2: null, haploid, systematic mutation set PMID:32819971
- SMX3: null, haploid, systematic mutation set PMID:32819971
- SMX4: null, haploid, systematic mutation set PMID:32819971
- SNF12: null, haploid, systematic mutation set PMID:32819971
- SNF2: null, haploid, systematic mutation set PMID:32819971
- SNM1: null, haploid, systematic mutation set PMID:32819971
- SNU114: null, haploid, systematic mutation set PMID:32819971
- SNU13: null, haploid, systematic mutation set PMID:32819971
- SNU23: null, haploid, systematic mutation set PMID:32819971
- SNU56 (Snu56p): null, haploid, systematic mutation set PMID:32819971
- SOF1: null, haploid, systematic mutation set PMID:32819971
- SOG2: null, haploid, systematic mutation set PMID:32819971
- SPB1: null, haploid, systematic mutation set PMID:32819971
- SPB4: null, haploid, systematic mutation set PMID:32819971
- SPC105 (kinetochore-microtubule binding complex subunit SPC105): null, haploid, systematic mutation set PMID:32819971
- SPC110: null, haploid, systematic mutation set PMID:32819971
- SPC19: null, haploid, systematic mutation set PMID:32819971
- SPC24: null, haploid, systematic mutation set PMID:32819971
- SPC25: null, haploid, systematic mutation set PMID:32819971
- SPC29: null, haploid, systematic mutation set PMID:32819971
- SPC3: null, haploid, systematic mutation set PMID:32819971
- SPC34: null, haploid, systematic mutation set PMID:32819971
- SPC42: null, haploid, systematic mutation set PMID:32819971
- SPC72: null, haploid, systematic mutation set PMID:32819971
- SPC97: null, haploid, systematic mutation set PMID:32819971
- SPC98: null, haploid, systematic mutation set PMID:32819971
- SPE1: null, haploid, systematic mutation set PMID:32819971
- SPE2 (adenosylmethionine decarboxylase SPE2): null, haploid, systematic mutation set PMID:32819971
- SPE3: null, haploid, systematic mutation set PMID:32819971
- SPL1: null, haploid, systematic mutation set PMID:32819971
- SPN1: null, haploid, systematic mutation set PMID:32819971
- SPP2: null, haploid, systematic mutation set PMID:32819971
- SPP381: null, haploid, systematic mutation set PMID:32819971
- SPP382: null, haploid, systematic mutation set PMID:32819971
- SPP41: null, haploid, systematic mutation set PMID:32819971
- SPT10: null, haploid, systematic mutation set PMID:32819971
- SPT14: null, haploid, systematic mutation set PMID:32819971
- SPT21: null, haploid, systematic mutation set PMID:32819971
- SPT23: null, haploid, systematic mutation set PMID:32819971
- SPT3: null, haploid, systematic mutation set PMID:32819971
- SPT5 (transcription elongation factor SPT5): null, haploid, systematic mutation set PMID:32819971
- SPT6: null, haploid, systematic mutation set PMID:32819971
- SQT1: null, haploid, systematic mutation set PMID:32819971
- SRM1: null, haploid, systematic mutation set PMID:32819971
- SRN2: null, haploid, systematic mutation set PMID:32819971
- SRP1: null, haploid, systematic mutation set PMID:32819971
- SRP101: null, haploid, systematic mutation set PMID:32819971
- SRP102: null, haploid, systematic mutation set PMID:32819971
- SRP14: null, haploid, systematic mutation set PMID:32819971
- SRP21: null, haploid, systematic mutation set PMID:32819971
- SRP40: null, haploid, systematic mutation set PMID:32819971
- SRP68: null, haploid, systematic mutation set PMID:32819971
- SRP72 (signal recognition particle subunit SRP72): null, haploid, systematic mutation set PMID:32819971
- SRV2: null, haploid, systematic mutation set PMID:32819971
- SSC1: null, haploid, systematic mutation set PMID:32819971
- SSE1: null, haploid, systematic mutation set PMID:32819971
- SSF1 (rRNA-binding ribosome biosynthesis protein): null, haploid, systematic mutation set PMID:32819971
- SSL1: null, haploid, systematic mutation set PMID:32819971
- SSL2: null, haploid, systematic mutation set PMID:32819971
- SSO2: null, haploid, systematic mutation set PMID:32819971
- SSS1: null, haploid, systematic mutation set PMID:32819971
- SSU72: null, haploid, systematic mutation set PMID:32819971
- STH1: null, haploid, classical genetics PMID:38632999; null, haploid, systematic mutation set PMID:32819971
- STN1 (Stn1p): null, haploid, systematic mutation set PMID:32819971
- STT3: null, haploid, systematic mutation set PMID:32819971
- STT4: null, haploid, systematic mutation set PMID:32819971
- STU1: null, haploid, systematic mutation set PMID:32819971
- STU2: null, haploid, systematic mutation set PMID:32819971
- SUA5: null, haploid, systematic mutation set PMID:32819971
- SUA7 (transcription factor TFIIB): null, haploid, systematic mutation set PMID:32819971
- SUB2: null, haploid, classical genetics PMID:38743788; null, haploid, systematic mutation set PMID:32819971
- SUI1: null, haploid, systematic mutation set PMID:32819971
- SUI2: null, haploid, systematic mutation set PMID:32819971
- SUI3: null, haploid, systematic mutation set PMID:32819971
- SUN4: null, haploid, systematic mutation set PMID:32819971
- SUP35: null, haploid, systematic mutation set PMID:32819971
- SWC4: null, haploid, systematic mutation set PMID:32819971
- SWD2 (WD-repeat containing protein SWD2): null, haploid, systematic mutation set PMID:32819971
- SWI1: null, haploid, systematic mutation set PMID:32819971
- SWI3: null, haploid, systematic mutation set PMID:32819971
- SWI4: null, haploid, systematic mutation set PMID:32819971
- SWP1: null, haploid, systematic mutation set PMID:32819971
- TAD2: null, haploid, systematic mutation set PMID:32819971
- TAD3: null, haploid, systematic mutation set PMID:32819971
- TAF10: null, haploid, systematic mutation set PMID:32819971
- TAF11: null, haploid, systematic mutation set PMID:32819971
- TAF12: null, haploid, systematic mutation set PMID:32819971
- TAF145: null, haploid, systematic mutation set PMID:32819971
- TAF19: null, haploid, systematic mutation set PMID:32819971
- TAF4: null, haploid, systematic mutation set PMID:32819971
- TAF5: null, haploid, systematic mutation set PMID:32819971
- TAF60: null, haploid, systematic mutation set PMID:32819971
- TAF9: null, haploid, systematic mutation set PMID:32819971
- TAH11: null, haploid, systematic mutation set PMID:32819971
- TAH18: null, haploid, systematic mutation set PMID:32819971
- TAN1: null, haploid, systematic mutation set PMID:32819971
- TAO3: null, haploid, systematic mutation set PMID:32819971
- TAP42: null, haploid, systematic mutation set PMID:32819971
- TBP1: null, haploid, systematic mutation set PMID:32819971
- TCA17: null, haploid, systematic mutation set PMID:32819971
- TCP1: null, haploid, systematic mutation set PMID:32819971
- TDA5: null, haploid, systematic mutation set PMID:32819971
- TEF3: null, haploid, systematic mutation set PMID:32819971; null, haploid, classical genetics PMID:39247690
- TEL2: null, haploid, systematic mutation set PMID:32819971
- TEM1: null, haploid, classical genetics PMID:19552769; null, haploid, systematic mutation set PMID:32819971
- TFA1: null, haploid, systematic mutation set PMID:32819971
- TFA2: null, haploid, systematic mutation set PMID:32819971
- TFB1: null, haploid, systematic mutation set PMID:32819971
- TFB2 (TFIIH/NER complex subunit TFB2): null, haploid, systematic mutation set PMID:32819971
- TFB3: null, haploid, systematic mutation set PMID:32819971
- TFB4: null, haploid, systematic mutation set PMID:32819971
- TFB5: null, haploid, systematic mutation set PMID:32819971
- TFC1: null, haploid, systematic mutation set PMID:32819971
- TFC3: null, haploid, systematic mutation set PMID:32819971
- TFC4: null, haploid, systematic mutation set PMID:32819971
- TFC6: null, haploid, systematic mutation set PMID:32819971
- TFC7: null, haploid, systematic mutation set PMID:32819971
- TFC8 (transcription factor TFIIIC subunit TFC8): null, haploid, systematic mutation set PMID:32819971
- TFG1: null, haploid, systematic mutation set PMID:32819971
- TFG2 (transcription factor IIF subunit TFG2): null, haploid, systematic mutation set PMID:32819971
- THG1 (tRNA guanylyltransferase): null, haploid, systematic mutation set PMID:32819971
- THR1: null, haploid, systematic mutation set PMID:32819971
- THR4: null, haploid, systematic mutation set PMID:32819971
- THS1: null, haploid, systematic mutation set PMID:32819971
- TIF1: null, haploid, systematic mutation set PMID:32819971
- TIF11: null, haploid, systematic mutation set PMID:32819971
- TIF34: null, haploid, systematic mutation set PMID:32819971
- TIF35: null, haploid, systematic mutation set PMID:32819971
- TIF5: null, haploid, systematic mutation set PMID:32819971
- TIF6: null, haploid, systematic mutation set PMID:32819971
- TIM10 (protein transporter TIM10): null, haploid, systematic mutation set PMID:32819971
- TIM11: null, haploid, systematic mutation set PMID:32819971
- TIM17: null, haploid, systematic mutation set PMID:32819971
- TIM22: null, haploid, systematic mutation set PMID:32819971
- TIM23: null, haploid, systematic mutation set PMID:32819971
- TIM44: null, haploid, systematic mutation set PMID:32819971
- TIM50: null, haploid, systematic mutation set PMID:32819971
- TIM54: null, haploid, systematic mutation set PMID:32819971
- TIM9: null, haploid, systematic mutation set PMID:32819971
- TIP1: null, haploid, systematic mutation set PMID:32819971
- TIP20: null, haploid, systematic mutation set PMID:32819971
- TIR4: null, haploid, systematic mutation set PMID:32819971
- TIR5: null, haploid, systematic mutation set PMID:32819971
- TKL1: null, haploid, systematic mutation set PMID:32819971
- TMA23: null, haploid, systematic mutation set PMID:32819971
- TNR2 (nucleobase cation symporter-1 family protein): null, haploid, systematic mutation set PMID:32819971
- TOA1: null, haploid, systematic mutation set PMID:32819971
- TOA2 (transcription initiation factor IIA subunit gamma): null, haploid, systematic mutation set PMID:32819971
- TOM22 (Tom22p): null, haploid, systematic mutation set PMID:32819971
- TOM40: null, haploid, systematic mutation set PMID:32819971
- TOP2: null, haploid, systematic mutation set PMID:32819971
- TOP3: null, haploid, systematic mutation set PMID:32819971
- TOR1: null, haploid, systematic mutation set PMID:32819971
- TPI1: null, haploid, systematic mutation set PMID:32819971
- TPM2: null, haploid, systematic mutation set PMID:32819971
- TPS1: null, haploid, systematic mutation set PMID:32819971
- TPT1: null, haploid, systematic mutation set PMID:32819971
- TRA1: null, haploid, systematic mutation set PMID:32819971
- TRK1: null, haploid, systematic mutation set PMID:32819971
- TRL1: null, haploid, systematic mutation set PMID:32819971
- TRM1: null, haploid, systematic mutation set PMID:32819971
- TRM5: null, haploid, systematic mutation set PMID:32819971
- TRM8: null, haploid, systematic mutation set PMID:32819971
- TRM82: null, haploid, systematic mutation set PMID:32819971
- TRS120: null, haploid, systematic mutation set PMID:32819971
- TRS130: null, haploid, systematic mutation set PMID:32819971
- TRS20: null, haploid, systematic mutation set PMID:32819971
- TRS23 (TRAPP subunit TRS23): null, haploid, systematic mutation set PMID:32819971
- TRS31: null, haploid, systematic mutation set PMID:32819971
- TRS33: null, haploid, systematic mutation set PMID:32819971
- TRZ1 (tRNase Z): null, haploid, systematic mutation set PMID:32819971
- TSC10 (3-dehydrosphinganine reductase): null, haploid, systematic mutation set PMID:32819971
- TSC11: null, haploid, systematic mutation set PMID:32819971
- TSC13: null, haploid, systematic mutation set PMID:32819971
- TSM1: null, haploid, systematic mutation set PMID:32819971
- TSR1: null, haploid, systematic mutation set PMID:32819971
- TSR2: null, haploid, systematic mutation set PMID:32819971
- TSR4: null, haploid, systematic mutation set PMID:32819971
- TTI1: null, haploid, systematic mutation set PMID:32819971
- TTI2: null, haploid, systematic mutation set PMID:32819971
- TUB2: null, haploid, systematic mutation set PMID:32819971
- TUB3: null, haploid, systematic mutation set PMID:32819971
- TUB4: null, haploid, systematic mutation set PMID:32819971
- TUS1: null, haploid, systematic mutation set PMID:32819971
- TYR1: null, haploid, systematic mutation set PMID:32819971
- TYS1: null, haploid, systematic mutation set PMID:32819971
- UAP1: null, haploid, systematic mutation set PMID:32819971
- UBA1: null, haploid, systematic mutation set PMID:32819971
- UBA2: null, haploid, systematic mutation set PMID:32819971
- UBA4: null, haploid, systematic mutation set PMID:32819971
- UBC1: null, haploid, systematic mutation set PMID:32819971
- UBC4: null, haploid, systematic mutation set PMID:32819971
- UBC9: null, haploid, systematic mutation set PMID:32819971
- UBI3: null, haploid, systematic mutation set PMID:32819971
- UBI4: null, haploid, systematic mutation set PMID:32819971
- UFD1: null, haploid, systematic mutation set PMID:32819971
- UFE1 (Ufe1p): null, haploid, systematic mutation set PMID:32819971
- UGP1: null, haploid, systematic mutation set PMID:32819971
- ULS1: null, haploid, systematic mutation set PMID:32819971
- UNG1: null, haploid, systematic mutation set PMID:32819971
- URA3: null, haploid, systematic mutation set PMID:32819971
- URA6: null, haploid, systematic mutation set PMID:32819971
- URA7: null, haploid, systematic mutation set PMID:32819971
- URB1: null, haploid, systematic mutation set PMID:32819971
- URB2 (ribosome biogenesis protein URB2): null, haploid, systematic mutation set PMID:32819971
- USE1: null, haploid, systematic mutation set PMID:32819971
- UTP10: null, haploid, systematic mutation set PMID:32819971
- UTP11: null, haploid, systematic mutation set PMID:32819971
- UTP13: null, haploid, systematic mutation set PMID:32819971
- UTP14: null, haploid, systematic mutation set PMID:32819971
- UTP15: null, haploid, systematic mutation set PMID:32819971
- UTP18: null, haploid, systematic mutation set PMID:32819971
- UTP20: null, haploid, systematic mutation set PMID:32819971
- UTP21: null, haploid, systematic mutation set PMID:32819971
- UTP22: null, haploid, systematic mutation set PMID:32819971
- UTP23: null, haploid, systematic mutation set PMID:32819971
- UTP25: null, haploid, systematic mutation set PMID:32819971
- UTP4: null, haploid, systematic mutation set PMID:32819971
- UTP5: null, haploid, systematic mutation set PMID:32819971
- UTP6: null, haploid, systematic mutation set PMID:32819971
- UTP7: null, haploid, systematic mutation set PMID:32819971
- UTP8: null, haploid, systematic mutation set PMID:32819971
- UTP9: null, haploid, systematic mutation set PMID:32819971
- VAB2: null, haploid, systematic mutation set PMID:32819971
- VAC8: null, haploid, systematic mutation set PMID:32819971
- VAS1: null, haploid, systematic mutation set PMID:32819971
- VHT1: null, haploid, systematic mutation set PMID:32819971
- VIK1 (Vik1p): null, haploid, systematic mutation set PMID:32819971
- VMA1: null, haploid, systematic mutation set PMID:32819971
- VMA10: null, haploid, systematic mutation set PMID:32819971
- VMA11: null, haploid, systematic mutation set PMID:32819971
- VMA2: null, haploid, systematic mutation set PMID:32819971
- VMA21: null, haploid, systematic mutation set PMID:32819971
- VMA22: null, haploid, systematic mutation set PMID:32819971
- VMA4: null, haploid, systematic mutation set PMID:32819971
- VMA5: null, haploid, systematic mutation set PMID:32819971
- VMA6: null, haploid, systematic mutation set PMID:32819971
- VMA8: null, haploid, systematic mutation set PMID:32819971
- VMA9: null, haploid, systematic mutation set PMID:32819971
- VPH2: null, haploid, systematic mutation set PMID:32819971
- VPS11: null, haploid, systematic mutation set PMID:32819971
- VPS16 (tethering complex subunit VPS16): null, haploid, systematic mutation set PMID:32819971
- VPS33: null, haploid, systematic mutation set PMID:32819971
- VPS34: null, haploid, systematic mutation set PMID:32819971
- VPS41 (Vps41p): null, haploid, systematic mutation set PMID:32819971
- VPS51: null, haploid, systematic mutation set PMID:32819971
- VPS52: null, haploid, systematic mutation set PMID:32819971
- VPS54: null, haploid, systematic mutation set PMID:32819971
- VRG4: null, haploid, classical genetics PMID:12185838; null, haploid, systematic mutation set PMID:32819971
- VTI1: null, haploid, systematic mutation set PMID:32819971
- WBP1: null, haploid, systematic mutation set PMID:32819971
- WRS1: null, haploid, systematic mutation set PMID:32819971
- YAE1: null, haploid, systematic mutation set PMID:32819971
- YAH1: null, haploid, systematic mutation set PMID:32819971
- YCG1: null, haploid, systematic mutation set PMID:32819971
- YCS4: null, haploid, systematic mutation set PMID:32819971
- YIF1: null, haploid, systematic mutation set PMID:32819971
- YJU2: null, haploid, systematic mutation set PMID:32819971
- YKE2: null, haploid, systematic mutation set PMID:32819971
- YKT6: null, haploid, systematic mutation set PMID:32819971
- YOS1: null, haploid, systematic mutation set PMID:32819971
- YPD1: null, haploid, systematic mutation set PMID:32819971
- YPI1: null, haploid, systematic mutation set PMID:32819971
- YPP1: null, haploid, systematic mutation set PMID:32819971
- YPS1: null, haploid, systematic mutation set PMID:32819971
- YPT1: null, haploid, systematic mutation set PMID:32819971
- YPT31: null, haploid, systematic mutation set PMID:32819971
- YRA1: null, haploid, systematic mutation set PMID:32819971
- YRB1: null, haploid, systematic mutation set PMID:32819971
- YRB2: null, haploid, systematic mutation set PMID:32819971
- YSF3: null, haploid, systematic mutation set PMID:32819971
- YSH1: null, haploid, systematic mutation set PMID:32819971
- YST1: null, haploid, systematic mutation set PMID:32819971
- YTM1: null, haploid, systematic mutation set PMID:32819971
- YVH1: null, haploid, systematic mutation set PMID:32819971
- ZAP1: null, haploid, systematic mutation set PMID:32819971
- ZCF11: null, haploid, systematic mutation set PMID:32819971; null, haploid, classical genetics PMID:24657903
- ZIM17: null, haploid, systematic mutation set PMID:32819971
- ZPR1: null, haploid, systematic mutation set PMID:32819971
- ZWF1 (glucose-6-phosphate dehydrogenase): null, haploid, systematic mutation set PMID:32819971

Identifier: APO:0000112
Parent terms: is a essentiality
